# centriolar subdistal appendage

Organism: Canis lupus familiaris
Source: Gene Ontology annotations
Aspect: cellular component
Evidence codes: IEA electronic annotation

A protein complex which assembles on the mother centriole during cilium formation, adjacent and proximal to a centriolar distal appendage. In human, it contains ODF2, CNTRL, NIN, CCDC120c and CCDC68.

Genes annotated directly: part of, IEA (6):
DCTN1, NIN, CCDC61, CCDC68, CEP170, CNTRL

Identifier: GO:0120103
Synonyms: subdistal appendage of basal body; subdistal appendage of centriole; subdistal appendage of mother centriole
Parent terms: is a intracellular protein-containing complex; part of cilium
